# protein localization to astral microtubule

Organism: Macaca mulatta
Source: Gene Ontology annotations
Aspect: biological process
Evidence codes: IEA electronic annotation

A process in which a protein is transported to, or maintained in, a location within an astral microtubule.

Genes annotated directly (1):
- MAPRE1 (microtubule associated protein RP/EB family member 1): involved in, IEA

Identifier: GO:1902888
Synonyms: protein localisation in astral microtubule; protein localisation to astral microtubule; protein localization in astral microtubule
Parent terms: is a protein localization to spindle microtubule; is a protein localization to cytoplasmic microtubule
